Organism: Danio rerio
Source: FishEnrichr library GO Molecular Function 2018
Set type: genes annotated to a Gene Ontology molecular function

Genes (14):
- rgp1 (GP1 homolog, RAB6A GEF complex partner 1)
- dennd6a (DENN domain containing 6A)
- madd (MAP-kinase activating death domain)
- trappc4 (trafficking protein particle complex subunit 4)
- dennd5b (DENN domain containing 5B)
- trappc5 (trafficking protein particle complex subunit 5)
- trappc1 (trafficking protein particle complex subunit 1)
- si:dkey-76b14
- dennd1a (DENN domain containing 1A)
- rab3gap2 (RAB3 GTPase activating protein subunit 2 (non-catalytic))
- als2a (alsin Rho guanine nucleotide exchange factor ALS2 a)
- dennd1b (DENN domain containing 1B)
- dennd6b (DENN domain containing 6B)
- trappc3 (trafficking protein particle complex subunit 3)

Set: Rab guanyl-nucleotide exchange factor activity (GO:0017112)
